Gene list: Sialic acid metabolism
Species: Homo sapiens
Database: Harmonizome dataset Reactome Pathways 2014
Description: The chemical reactions and pathways involving N-acetylneuraminate, the anion of 5-(acetylamino)-3,5-dideoxy-D-glycero-D-galacto-non-3-ulosonic acid. (Gene Ontology, GO_0006054)
Link: http://www.reactome.org/PathwayBrowser/#/R-HSA-4085001
Set type: pathway

Genes (33):
- CMAS (cytidine monophosphate N-acetylneuraminic acid synthetase)
- CTSA (cathepsin A)
- GLB1 (galactosidase beta 1)
- GNE (glucosamine (UDP-N-acetyl)-2-epimerase/N-acetylmannosamine kinase)
- NANP (N-acetylneuraminic acid phosphatase)
- NANS (N-acetylneuraminate synthase)
- NEU1 (neuraminidase 1)
- NEU2 (neuraminidase 2)
- NEU3 (neuraminidase 3)
- NEU4 (neuraminidase 4)
- NPL (N-acetylneuraminate pyruvate lyase)
- SLC17A5 (solute carrier family 17 member 5)
- SLC35A1 (solute carrier family 35 member A1)
- ST3GAL1 (ST3 beta-galactoside alpha-2,3-sialyltransferase 1)
- ST3GAL2 (ST3 beta-galactoside alpha-2,3-sialyltransferase 2)
- ST3GAL3 (ST3 beta-galactoside alpha-2,3-sialyltransferase 3)
- ST3GAL4 (ST3 beta-galactoside alpha-2,3-sialyltransferase 4)
- ST3GAL5 (ST3 beta-galactoside alpha-2,3-sialyltransferase 5)
- ST3GAL6 (ST3 beta-galactoside alpha-2,3-sialyltransferase 6)
- ST6GAL1 (ST6 beta-galactoside alpha-2,6-sialyltransferase 1)
- ST6GAL2 (ST6 beta-galactoside alpha-2,6-sialyltransferase 2)
- ST6GALNAC1 (ST6 N-acetylgalactosaminide alpha-2,6-sialyltransferase 1)
- ST6GALNAC2 (ST6 N-acetylgalactosaminide alpha-2,6-sialyltransferase 2)
- ST6GALNAC3 (ST6 N-acetylgalactosaminide alpha-2,6-sialyltransferase 3)
- ST6GALNAC4 (ST6 N-acetylgalactosaminide alpha-2,6-sialyltransferase 4)
- ST6GALNAC5 (ST6 N-acetylgalactosaminide alpha-2,6-sialyltransferase 5)
- ST6GALNAC6 (ST6 N-acetylgalactosaminide alpha-2,6-sialyltransferase 6)
- ST8SIA1 (ST8 alpha-N-acetyl-neuraminide alpha-2,8-sialyltransferase 1)
- ST8SIA2 (ST8 alpha-N-acetyl-neuraminide alpha-2,8-sialyltransferase 2)
- ST8SIA3 (ST8 alpha-N-acetyl-neuraminide alpha-2,8-sialyltransferase 3)
- ST8SIA4 (ST8 alpha-N-acetyl-neuraminide alpha-2,8-sialyltransferase 4)
- ST8SIA5 (ST8 alpha-N-acetyl-neuraminide alpha-2,8-sialyltransferase 5)
- ST8SIA6 (ST8 alpha-N-acetyl-neuraminide alpha-2,8-sialyltransferase 6)
